# Sp3 (trans-acting transcription factor 3)

Organism: Mus musculus
Source: TFLink, small-scale evidence

Targets (119):
- Nanos3 (nanos C2HC-type zinc finger 3): inferred by curator [TRRUST]; PMID 15180995, 29087512
- Gabra6 (gamma-aminobutyric acid type A receptor subunit alpha 6): inferred by curator [TRRUST]; PMID 17652716, 29087512
- Plaat3 (phospholipase A and acyltransferase 3): inferred by curator [TRRUST]; PMID 29087512, 12054540
- Gpd2 (glycerol phosphate dehydrogenase 2, mitochondrial): inferred by curator [TRED]; PMID 17202159
- Mapk1 (mitogen-activated protein kinase 1): inferred by curator [TRRUST]; PMID 10727414, 29087512
- Muc5ac (mucin 5, subtypes A and C, tracheobronchial/gastric): inferred by curator [TRRUST]; inferred by curator [ORegAnno, PAZAR, TRRUST]; PMID 14570593, 29087512, 18971253, 26578589; inferred by curator [ORegAnno, PAZAR, TRRUST]; PMID 29087512, 14570593, 18971253, 26578589; inferred by curator [TRRUST]; PMID 14570593, 29087512
- Tfap2c (transcription factor AP-2, gamma): inferred by curator [TRRUST]; PMID 29087512, 12801994
- Tal1 (T cell acute lymphocytic leukemia 1): inferred by curator [TRED, TRRUST]; PMID 17202159, 9786909, 29087512
- Col2a1 (collagen, type II, alpha 1): inferred by curator [TRRUST]; PMID 29087512, 11447232
- Ahrr (aryl-hydrocarbon receptor repressor): inferred by curator [TRED]; PMID 17202159
- Bsg (basigin): inferred by curator [TRRUST]; PMID 29087512, 11814679
- Cdh5 (cadherin 5): inferred by curator [TRED, TRRUST]; PMID 17202159, 21464949, 29087512
- Socs3 (suppressor of cytokine signaling 3): inferred by curator [TRRUST]; PMID 29087512, 22311708
- Angpt2 (angiopoietin 2): inferred by curator [TRRUST]; PMID 29087512, 16413606, 17670746
- Gcgr (glucagon receptor): inferred by curator [TRED]; PMID 17202159
- Star (steroidogenic acute regulatory protein): inferred by curator [TRRUST]; PMID 29087512, 16109738
- Cyp26a1 (cytochrome P450, family 26, subfamily a, polypeptide 1): inferred by curator [TRED]; PMID 17202159
- Slc2a3 (solute carrier family 2 (facilitated glucose transporter), member 3): inferred by curator [TRRUST]; PMID 29087512, 15054091
- Hgf (hepatocyte growth factor): inferred by curator [TRRUST]; PMID 9223667, 29087512
- Dnm1 (dynamin 1): inferred by curator [TRRUST]; PMID 29087512, 11809758
- Lipe (lipase E, hormone sensitive type): inferred by curator [TRRUST]; PMID 29087512, 11812735
- Ifitm5 (interferon induced transmembrane protein 5): inferred by curator [TRRUST]; PMID 23530031, 29087512
- Mmp9 (matrix metallopeptidase 9): inferred by curator [TRED]; PMID 17202159
- Tesc (tescalcin): inferred by curator [TRRUST]; PMID 29087512, 20540995
- Col7a1 (collagen, type VII, alpha 1): inferred by curator [TRED]; PMID 17202159
- Gpx4 (glutathione peroxidase 4): inferred by curator [TRED]; PMID 17202159
- Zfp143 (zinc finger protein 143): inferred by curator [TRRUST]; PMID 10657238, 29087512
- Slc1a3 (solute carrier family 1 (glial high affinity glutamate transporter), member 3): inferred by curator [TRED]; PMID 17202159
- Pgr (progesterone receptor): inferred by curator [TRRUST]; PMID 29087512, 20087433
- Col1a2 (collagen, type I, alpha 2): inferred by curator [TRED]; PMID 17202159
- Il10 (interleukin 10): inferred by curator [TRED, TRRUST]; PMID 17202159, 29087512, 10861064, 10861063
- Oprd1 (opioid receptor, delta 1): inferred by curator [TRRUST]; PMID 12890683, 29087512
- Setdb1 (SET domain, bifurcated 1): inferred by curator [TRRUST]; PMID 17142323, 29087512
- Mertk (MER proto-oncogene tyrosine kinase): inferred by curator [TRED, TRRUST]; PMID 17202159, 29087512, 12153576
- Ghr (growth hormone receptor): inferred by curator [TRRUST]; PMID 15604202, 29087512, 11390427
- Nr5a1 (nuclear receptor subfamily 5, group A, member 1): inferred by curator [TRED]; PMID 17202159
- Ptger2 (prostaglandin E receptor 2 (subtype EP2)): inferred by curator [TRED]; PMID 17202159
- Csf1 (colony stimulating factor 1 (macrophage)): inferred by curator [TRED, TRRUST]; PMID 17202159, 29087512, 8407965
- Riox2 (ribosomal oxygenase 2): inferred by curator [TRRUST]; PMID 24324617, 29087512
- Nos3 (nitric oxide synthase 3, endothelial cell): inferred by curator [TRRUST]; PMID 15180995, 29087512
- Dmd (dystrophin, muscular dystrophy): inferred by curator [TRRUST]; PMID 15550398, 29087512
- Tspo (translocator protein): inferred by curator [TRRUST]; PMID 17402746, 29087512
- Plaat5 (phospholipase A and acyltransferase 5): inferred by curator [TRRUST]; PMID 29087512, 12054540
- Aebp1 (AE binding protein 1): inferred by curator [TRED]; PMID 17202159
- Sod3 (superoxide dismutase 3, extracellular): inferred by curator [TRRUST]; PMID 29087512, 15451065
- Lmna (lamin A): inferred by curator [TRRUST]; PMID 29087512, 15219855
- Cebpa (CCAAT/enhancer binding protein alpha): inferred by curator [TRRUST]; PMID 11050170, 29087512
- Proc (protein C): inferred by curator [TRRUST]; PMID 21745612, 29087512
- Itga6 (integrin alpha 6): inferred by curator [TRRUST]; PMID 17652716, 29087512
- Abcc1 (ATP-binding cassette, sub-family C member 1): inferred by curator [TRED]; PMID 17202159
- Oas1g (2'-5' oligoadenylate synthetase 1G): inferred by curator [TRRUST]; PMID 10567409, 29087512; inferred by curator [TRRUST]; PMID 10567409, 29087512
- Hmga2 (high mobility group AT-hook 2): inferred by curator [TRRUST]; PMID 11802722, 29087512, 12799440
- Mmp28 (matrix metallopeptidase 28 (epilysin)): inferred by curator [TRED]; PMID 17202159
- Rho (rhodopsin): inferred by curator [TRRUST]; PMID 15781457, 29087512
- Cdk5r2 (cyclin dependent kinase 5, regulatory subunit 2): inferred by curator [TRRUST]; PMID 19437621, 29087512
- Pcyt1a (phosphate cytidylyltransferase 1, choline, alpha isoform): inferred by curator [TRED, TRRUST]; PMID 10744779, 17202159, 29087512
- Tert (telomerase reverse transcriptase): inferred by curator [TRRUST]; PMID 29087512, 15511642, 11562751
- Tk1 (thymidine kinase 1): inferred by curator [TRED]; PMID 17202159
- Bmp2 (bone morphogenetic protein 2): inferred by curator [TRRUST]; PMID 29087512, 17317039
- Nanog (Nanog homeobox): inferred by curator [TRRUST]; PMID 29087512, 16541131
- Fbln1 (fibulin 1): inferred by curator [TRED, TRRUST]; PMID 17202159, 29087512, 11829738
- Acta2 (actin alpha 2, smooth muscle, aorta): inferred by curator [TRED, TRRUST]; PMID 17202159, 29087512, 12110667
- G6pd2 (glucose-6-phosphate dehydrogenase 2): inferred by curator [TRED]; PMID 17202159
- Acsbg1 (acyl-CoA synthetase bubblegum family member 1): inferred by curator [TRRUST]; PMID 29087512, 16125341
- Epas1 (endothelial PAS domain protein 1): inferred by curator [TRRUST]; PMID 16394508, 29087512
- Six5 (sine oculis-related homeobox 5): inferred by curator [TRED]; PMID 17202159
- Acaca (acetyl-Coenzyme A carboxylase alpha): inferred by curator [TRRUST]; PMID 8576128, 29087512
- Ces2c (carboxylesterase 2C): inferred by curator [TRED, TRRUST]; PMID 17202159, 29087512, 15283701
- Tnk1 (tyrosine kinase, non-receptor, 1): inferred by curator [TRRUST]; PMID 29087512, 19481140
- Nrgn (neurogranin): inferred by curator [TRRUST]; PMID 29087512, 21068393
- Ren1 (renin 1 structural): inferred by curator [ORegAnno, PAZAR, TRED, TRRUST]; PMID 14761860, 26578589, 18971253, 17202159, 29087512
- Sltm (SAFB-like, transcription modulator): inferred by curator [TRRUST]; PMID 10713700, 29087512, 12473536
- Met (met proto-oncogene, receptor tyrosine kinase): inferred by curator [TRRUST]; PMID 10713700, 29087512, 12473536; inferred by curator [TRED]; PMID 17202159
- Kcnn3 (potassium intermediate/small conductance calcium-activated channel, subfamily N, member 3): inferred by curator [TRRUST]; PMID 20682843, 29087512
- Oprm1 (opioid receptor, mu 1): inferred by curator [TRRUST]; PMID 9765304, 12670713, 15703380, 17130167, 29087512
- Ccl2 (C-C motif chemokine ligand 2): inferred by curator [TRED]; PMID 17202159
- Psap (prosaposin): inferred by curator [TRED]; PMID 17202159
- Nkx3-1 (NK3 homeobox 1): inferred by curator [TRED]; PMID 17202159
- Fgl2 (fibrinogen-like protein 2): inferred by curator [TRED]; PMID 17202159
- Lama1 (laminin, alpha 1): inferred by curator [TRED, TRRUST]; PMID 15220343, 17202159, 29087512, 12519763
- Il6 (interleukin 6): inferred by curator [TRRUST]; PMID 29087512, 15688401
- Ucp3 (uncoupling protein 3 (mitochondrial, proton carrier)): inferred by curator [TRRUST]; PMID 24391766, 29087512
- Ptgs2 (prostaglandin-endoperoxide synthase 2): inferred by curator [TRRUST]; PMID 29087512, 17012241
- Rac2 (Rac family small GTPase 2): inferred by curator [TRED, TRRUST]; PMID 17202159, 29087512, 10098607
- Sp1 (trans-acting transcription factor 1): inferred by curator [TRRUST]; PMID 29087512, 19306294, 9164849
- Lpl (lipoprotein lipase): inferred by curator [TRRUST]; PMID 29087512, 15755745
- Alox8 (arachidonate 8-lipoxygenase): inferred by curator [TRED, TRRUST]; PMID 17202159, 14711820, 29087512
- Dck (deoxycytidine kinase): inferred by curator [TRED, TRRUST]; PMID 17202159, 29087512, 15548386
- Cdkn1a (cyclin dependent kinase inhibitor 1A): inferred by curator [TRED, TRRUST]; PMID 17202159, 29087512, 23066038, 8995437
- Klf4 (Kruppel-like transcription factor 4 (gut)): inferred by curator [TRED]; PMID 17202159
- Tgm1 (transglutaminase 1, K polypeptide): inferred by curator [TRED]; PMID 17202159
- Mtch1 (mitochondrial carrier 1): inferred by curator [TRED]; PMID 17202159
- Pou5f1 (POU domain, class 5, transcription factor 1): inferred by curator [TRED]; PMID 17202159
- Tubb4b (tubulin, beta 4B class IVB): inferred by curator [TRED]; PMID 17202159
- Gpc4 (glypican 4): inferred by curator [TRRUST]; PMID 29087512, 15297147
- Dand5 (DAN domain family member 5, BMP antagonist): inferred by curator [TRRUST]; PMID 29087512, 19306294, 9164849
- Ahr (aryl-hydrocarbon receptor): inferred by curator [TRED, TRRUST]; PMID 17202159, 29087512, 9778040
- Prkra (protein kinase, interferon inducible double stranded RNA dependent activator): inferred by curator [TRRUST]; PMID 16339759, 29087512
- Sdc1 (syndecan 1): inferred by curator [TRRUST]; PMID 29087512, 22134060
- Dnmt1 (DNA methyltransferase 1): inferred by curator [TRED, TRRUST]; PMID 17202159, 29087512, 12071960
- Reck (reversion-inducing-cysteine-rich protein with kazal motifs): inferred by curator [TRED]; PMID 17202159
- Rest (RE1-silencing transcription factor): inferred by curator [TRRUST]; PMID 17130167, 29087512
- Mgp (matrix Gla protein): inferred by curator [TRRUST]; PMID 29087512, 19306294
- Slc9a2 (solute carrier family 9 (sodium/hydrogen exchanger), member 2): inferred by curator [TRRUST]; PMID 29087512, 11287330; inferred by curator [TRED, TRRUST]; PMID 17202159, 29087512, 11287330
- Serpinh1 (serine (or cysteine) peptidase inhibitor, clade H, member 1): inferred by curator [TRED]; PMID 17202159
- Pdpn (podoplanin): inferred by curator [TRED]; PMID 17202159
- C1qtnf3 (C1q and tumor necrosis factor related protein 3): inferred by curator [TRED]; PMID 17202159
- Gh (growth hormone): inferred by curator [TRED]; PMID 17202159
- Ptdss1 (phosphatidylserine synthase 1): inferred by curator [TRRUST]; PMID 29087512, 21068393
- Cdk5r1 (cyclin dependent kinase 5, regulatory subunit 1): inferred by curator [TRRUST]; PMID 29087512, 11724806
- Ang2 (angiogenin, ribonuclease A family, member 2): inferred by curator [TRRUST]; PMID 29087512, 17670746
- Txlng (taxilin gamma): inferred by curator [TRRUST]; PMID 29087512, 23463631
- Adcy4 (adenylate cyclase 4): inferred by curator [TRRUST]; PMID 29087512, 18388192
- Fas (Fas cell surface death receptor): inferred by curator [TRED]; PMID 17202159
- Bax (BCL2-associated X protein): inferred by curator [TRED]; PMID 17202159
- Ucp2 (uncoupling protein 2 (mitochondrial, proton carrier)): inferred by curator [TRED, TRRUST]; PMID 17202159, 11150307, 29087512
- Pde6b (phosphodiesterase 6B, cGMP, rod receptor, beta polypeptide): inferred by curator [TRRUST]; PMID 15781457, 29087512
- Nes (nestin): inferred by curator [TRRUST]; PMID 15135078, 29087512
- Vegfa (vascular endothelial growth factor A): inferred by curator [TRED, TRRUST]; PMID 17202159, 14662796, 9264407, 29087512
